Organism: Mus musculus
Source: miEAA, miRPathDB GO Biological process mature

microRNAs (2):
mmu-miR-133a-3p mmu-miR-133b-3p

microRNA set: endochondral bone growth
